proline-rich region binding
Sus scrofa, Gene Ontology annotations

Binding to a proline-rich region, i.e. a region that contains a high proportion of proline residues, in a protein.

Identifier: GO:0070064
Parent terms: is a protein binding
Aspect: molecular function
Evidence codes: IBA biological aspect of ancestor; IEA electronic annotation

Genes annotated directly (1):
- GAREM1 (GRB2 associated regulator of MAPK1 subtype 1): enables, IBA; IEA

Genes annotated directly: enables, IEA (10):
- YAP1 (Yes1 associated transcriptional regulator)
- ITSN1 (intersectin 1)
- TCERG1 (transcription elongation regulator 1)
- WBP4 (WW domain binding protein 4)
- NEDD4 (NEDD4 E3 ubiquitin protein ligase)
- CCND1 (cyclin D1)
- CYLD (CYLD lysine 63 deubiquitinase)
- BAIAP2L1 (BAR/IMD domain containing adaptor protein 2 like 1)
- GIGYF2 (GRB10 interacting GYF protein 2)
- ABL1 (ABL proto-oncogene 1, non-receptor tyrosine kinase)
